Organism: Homo sapiens
Source: Harmonizome dataset CCLE Cell Line Gene CNV Profiles
Set type: cell line
Association: gene-cell line associations by copy number variation of gene across cell lines
Measurement: copy number variation by microarray

High copy number (1509):
ATIC FAM74A3 SPATA31A3 NKIRAS2 DNAJC7 CNP ZNF385C PABIR1 TMEM252 PRKACG FXN MIR204 SMC5-DT GDA CEMIP2 C9orf57 CFAP95-DT CFAP95 PTAR1 PPY PYY BANCR KLF9 SMC5 MAMDC2-AS1
SOST DUSP3 CFAP97D1 ZFAND5 ABHD17B C9orf85 SNORD1A SNORD1B ST6GALNAC2 LSM12 TMEM101 NAGS G6PC3 TMC1 NMRK1 C9orf40 CARNMT1 OSTF1 RORB MAMDC2 ENTREP1 MPP3 TRPM3 HDAC5 CDC42EP4
PGM5-AS1 ITGA2B GRN FAM171A2 LINC00673 KRT14 KRT9 ODAD4 SOX9 KRT32 KRT35 KRT38 LOC100505782 KRT19 KRT15 KRT13 KRT36 KRT31 KRT37 LINC00974 LINC02210 LOC644172 ARF2P LINC00511 PGM5
RNF157 LRRC37A4P JMJD6 MXRA7 ALDH1A1 SNORD1C SNHG16 PRCD CYGB RHBDF2 MPP2 PRPSAP1 SPHK1 TRPM6 UBE2O NBR2 FAM27E5 HEXIM1 HEXIM2 SPPL2C MAPT-IT1 MAPT-AS1 GPATCH8 FZD2 EIF1
KRT17 KRT16 KRT42P KLHL10 KLHL11 ACLY CEP131 NDUFAF8 TEPSIN NACA2 TBX2 LINC02875 TBX4 MIR338 MIR1250 MIR657 MIR3065 KRT33A KRTAP17-1 KRTAP16-1 KRT33B ARHGAP27 SLC39A11 DBF4B ADAM11
SDK2 STH SGSH SLC26A11 ACBD4 FMNL1 COG1 SSTR2 VCF1 CBX4 CBX8 CBX2 ENDOV MIR4730 FOXJ1 RNF157-AS1 LRRC37A2 TMEM105 LINC00482 GAST HAP1 FKBP10 JUP P3H4 NT5C3B
BRIP1 SLC38A10 MIR4737 RNFT1 CA4 SCARNA20 TBC1D3P1-DHX40P1 HEATR6 WFDC21P LOC653653 HSF5 RNF43 SEPTIN4 MTMR4 KRT34 MAP3K14 CCDC43 MEIOC ZACN EXOC7 NSF RNF213 FAM20A NMT1 PRKAR1A
MIR635 WIPI1 SLC16A6 ARSG SPATA32 MAP3K14-AS1 NBR1 CRHR1 LOC100294362 KRTAP4-9 KRTAP4-1 KRTAP4-3 KRTAP4-2 KRTAP4-5 KRTAP4-4 KRTAP4-6 KRTAP9-1 KRTAP4-12 KRTAP4-11 ZNF658 LOC729683 LIMD2 STRADA KCNJ2-AS1 KCNJ2
CARD14 TACO1 FLJ20518 SRP68 RPS6KB1 SLC35G3 ANXA1 NLE1 RAD51D FNDC8 MIR4524B MIR4524A ABCA6 MAP2K6 PLEKHM1 ABCA10 GALR2 CHCT1 PPM1D KRTAP9-4 KRTAP9-9 KCNH6 ACE CYB561 SH3GLB2
DOLPP1 CRAT MIGA2 IER5L PTPA KRT23 CCDC40 TMEM132E KRT39 KRTAP3-1 KRTAP3-2 KRTAP3-3 KRT40 KRTAP1-3 KRTAP1-5 KRTAP1-1 KRTAP2-3 KRTAP2-2 KRTAP2-1 KRTAP2-4 C17orf78 GH2 TCAM1P GH1 CSH2
ICAM2 PRR29 CD79B CSH1 FTSJ3 PSMC5 CCDC47 MAP3K3 DDX42 SMARCD2 KCNJ16 RFFL RAD51L3-RFFL ABCA9 EVPL GPRC5C KIF19 GPR142 BTBD17 C9orf78 TOR1A TOR1B FNBP1 PTGES CD300E
SLFN5 UNC45B CD300C KRT20 SLFN12 SLFN13 ABCA8 C9orf50 NTMT1 ASB6 ZNF830 CCT6B ABCA5 TEX14 RAD51C LINC00963 APPBP2 PIP5K1B RABGAP1L USP32 DCAF7 BCAS3 DOLK NUP188 GPR107
TBC1D16 TBC1D3P2 TMEM132E-DT ACOX1 AMZ2 CCL1 JPT1 NT5C ARMC7 SLC16A5 SLFN11 NUP85 SUMO2 MAPT LINC02913 ZER1 ZDHHC12 LOC100506100 SET PKN3 SPOUT1 TBC1D13 ENDOG PHYHD1 LRRC8A
KRTAP4-8 DYNC2I2 GLE1 CSHL1 ODF2 SPTAN1 SLC27A4 SCN4A ACACA MIR3615 NHERF1 CD300LF RAB37 LIG3 AK1 MIR4672 ST6GALNAC6 CD300LD-AS1 CD300LD CD300A PRRX2 CD300LB MIR21 RASA4CP SLFN12L
SPDYE1 MIR219A2 MIR219B CERCAM URM1 MILR1 MIR5047 MIR3064 POLG2 DDX5 SLFN14 PEX12 SNORD7 PLCD3 KRT12 TNRC6C MIR4669 MIR4738 UNK H3-3B STARD3NL PPM1E AOAH-IT1 LOC100272217 NCS1
ASS1 MIR1200 NEUROD6 AOAH DNAI2 TTYH2 GALK1 HERPUD2 GGA3 MRPS7 LOC100287042 MIF4GD RPL7A ADAMTS13 SURF1 SURF2 SURF4 MED22 SNORD36A SNORD36C SNORD36B STKLD1 SNORD24 REXO4 MYMK
CACFD1 SLC2A6 FAM163B ADAMTSL2 NOL11 SNORA38B RABEPK PPP6C SCAI KRT10-AS1 KRT10 ADCYAP1R1 AQP1 COQ4 TRUB2 GHRHR FAM74A1 KYAT1 MATCAP2 ANLN PIP5KL1 ST6GALNAC4 KRTAP4-7 DBH NSFP1
EEPD1 ARHGAP27P1 VMP1 PECAM1 CEP95 GARS1 LOC401320 GTF3C5 GFI1B GGCT TSC1 NOD1 KRT28 MARCHF10 DKFZP586I1420 DUSP14 TADA2A DDX52 TANC2 VPS41 MIR181B2 MIR181A2 MIR181A2HG INTS2 CFAP144P1
GPR141 MIR301A PRR11 MIR454 SKA2 SFRP4 EPDR1 EXOSC2 PRDM12 NME8 INMT CRHR2 GOLGA1 PPP1R17 OLFML2A DPY19L2P1 ITGB4 SEPTIN7 RPL12 SNORA65 SAP30BP ERLN C17orf58 LMX1B RALGDS
ABO BPTF OBP2B GBGT1 EFCAB3 PBX3 GTF3C4 SMIM5 RECQL5 ZNF79 FCN1 FCN2 MIR3689D2 MIR3689D1 MIR3689C MIR3689B MIR3689A MIR3689F MIR3689E LOC100129034 ADGRD2 NR5A1 PSMB7 PRR15 SURF6
MIR3678 FKBP14 MTURN PLEKHA8 SLC25A19 MIR550A1 MIR550B1 SYNGR2 TK1 AFMID IL40 SCRN1 ZNRF2 BIRC5 TMEM235 TMC6 TMC8 CHMP6 INMT-MINDY4 MINDY4 BAIAP2-DT CYTH1 TUBD1 SPATA31A1 BRD3OS
BRD3 RNU6ATAC PPP1R26 PPP1R26-AS1 OBP2A LCN1 PAEP PIERCE1 MRPS2 SPACA9 MRC2 LRSAM1 DPM2 MIR2861 CDK9 MIR3960 NIBAN2 ENG FPGS KRT26 KRT25 KRT27 AMPH CFAP157 PTRH1
TTC16 SH2D3C TOR2A KRT222 KRT24 ITPRID1 SARDH SMURF2 KCNT1 LCN9 GLT6D1 SOHLH1 LINC01502 MIR3911 TMEM250 NACC2 ZBTB34 CAMSAP1 LOC401324 LOC100507351 DPY19L1 SYNRG MIR550A2 MIR550B2 LINC00997
ZNRF2P1 NPSR1-AS1 LSM5 HNF1B NPSR1 MED13 LOC100130673 AVL9 FUBP3 LOC100506497 TRIL NRON MVB12B GRB2 NR6A1 ZBTB43 BBLN LCN2 CIZ1 SOCS7 ELMO1 WIPF3 SWI5 GOLGA2 MIR199B
MIR3154 DNM1 ALDH1B1 IGFBPL1 PITPNC1 ARPC5L RPL35 LOC100288637 NEK6 LINC00957 WDR38 MPLKIP AEBP1 MIR4649 POLM MYL7 DBNL YKT6 PGAM2 POLD2 GCK SLC25A25-AS1 PTGES2-DT PTGES2 TTF1
DDX31 BARHL1 CFAP77 MAPKAP1 JAZF1-AS1 OLFM1 KRTAP9-2 AQP7P1 HSPA5 LOC401557 POU6F2-AS1 CDK13 DHX40 DPY19L1P1 PTRH2 GARNL3 SLC2A8 CPVL MIR4316 FAM201A ANKRD18A LOC100506895 FGF7P6 ENTR1 PMPCA
YAE1 LOC646999 RALA SNAPC4 LINC00265 STK17A DNLZ CARD9 TSEN54 CASKIN2 TMEM94 MIR3943 PSMA2 C7orf25 MRPL32 CNTNAP3 FAM95C PURB MIR4657 OGDH WDR5 SNORA9 SNHG15 MYO1G SNORA5A
SNORA5C SNORA5B TLK2 AK8 MIR4729 YPEL2 GDPD1 EEIG1 NAIF1 GAS2L2 MMP28 PGBDF RASL10B AP2B1 LLGL2 CCL23 TMED4 DDX56 MYO15B NPC1L1 COA1 MED27 PRPS1L1 SNX13 METTL2A
TBX20 UBAC1 CAMK2B STXBP1 SNORD104 SNORA50C FHL1 MMGT1 SLC9A6 NRARP AQP7 NT5C3A UCK1 RAPGEF1 RP9P GPR179 MRPL45 C9orf163 LOC440434 TBC1D3H PDE1C KBTBD2 SLC25A25 LINC02907 HOXA2
HOXA1 HOTAIRM1 PTGER4P2-CDK2AP2P2 FAM27B RFNG TOMM5 ANGPTL2 LHX3 LRRC37A FERD3L INPP5E SEC16A CLTC EBLN3P COL5A1 BLVRA MRPS24 URGCP-MRPS24 URGCP TAX1BP1 TEK MYADML2 MAFG SIRT7 PYCR1
MAFG-AS1 ASPSCR1 NOTUM STRA13 UBE2D4 POLR2J4 PCYT2 NPB JAZF1 NFX1 PGS1 LRRC26 MIR3621 PPIA PLAA H2AZ2 MIR4476 NACAD FASTKD4 RAMP3 ZMIZ2 AP5Z1 MIR4656 CREB5 ANAPC2
RNF208 TMEM203 NDOR1 CIMIP2A RNF224 SLC34A3 CYSRT1 TUBB4B TPRN SSNA1 TWIST1 PABIR2 FOXK1 SMARCE1 CHN2 LYZL6 RDM1 CCL5 CCL16 MIR148A TAF15 CCL14 CCL15 GLI3 CCL15-CCL14
NTNG2 SETX PVALEF PLPP7 SHB NPY CCL18 EDF1 MAMDC4 PHPT1 MAP7D3 ADGRG4 GAPVD1 OSBPL3 SNX10 GSDME CBX3 KIAA0087 LRRC19 RP9 LINC02860 HNRNPA2B1 INHBA-AS1 LOC441204 NFE2L3
INHBA PALS2 AQP3 PSMG3 TFAMP1 PSMG3-AS1 ARL17B BMPER SKAP2 ZBTB5 EXOSC3 TUSC1 MIR876 SLC25A51 DCAF10 POMT1 SNORD62B SNORD62A PRRC2B HOXA13 HOXA11 HOXA11-AS HOTTIP HOXA10 HOXA7
HOXA6 HOXA5 HOXA4 HOXA3 HOXA9 HOXA10-HOXA9 HOXA-AS3 MIR196B HOXA10-AS REXO6P SEPTIN7P2 RNY5 ADCY1 FASN MIR602 DCXR RAC3 FRMPD1 LRRC45 GPS1 DUS1L RPTOR IGFBP3 IGFBP1 NUP42
ZDHHC4 MTRNR2L1 EHMT1 INTS15 ZNF853 DHRS11 MRM1 ZNF12 PIGW COXFA4 TEX2 AIF1L EQTN CDC14C FOXD4L5 CLK2P1 FAM221A CCDC126 ZCCHC7 ANAPC11 RPS2P32 TRA2A GPNMB MALSU1 IGF2BP3
CHMP5 IFNK C9orf72 DNAH17 CCM2 STPG3-AS1 STPG3 NELFB MIR18B MIR92A2 MIR106A MIR363 MIR20B MIR19B2 CCDC160 HPRT1 PHF6 CYCS MIR450A1 MIR450A2 MIR424 MIR503 MIR450B MIR542 MIR503HG
NPVF RTL8B RTL8C SPMIP4 TOR4A HEATR9 MIR4475 NOL6 TUBBP5 NUDCD3 GRID2IP FAM220A ENTPD8 NSMF NOXA1 RAC1 KDELR2 FAM78A RXRA LOC642236 IFT74 LOC100506178 IL6 CYTH3 C8G
LCN12 FBXW5 MIR4479 TOMM7 AJM1 MIR4292 TRAF2 BAG1 SPINK4 GUCY2GP MIR550A3 DPY19L2P3 ZNRF2P2 SNORD93 ARHGAP23 MICALL2 LINC02902 LCN8 MIR4540 INTS1 MIR548D2 MIR548AA2 FKBP9 GRHPR MAFK
TMEM184A FIBCD1 RALGPS1 QRFP TRMT10B PMS2CL HYCC1 MIR873 MRM2 SRCIN1 NUDT1 DAGLB ZMYND19 SNX8 ARRDC1-AS1 ARRDC1 EVX1 LINC00525 ZNHIT3 SP4 LAMC3 RPL23P8 SP8 HIBADH POLR1E
VWC2 ABCB5 TAS2R46 CRPPA-AS1 ANKRD20A1 RNF216P1 RADIL PAPOLB MYO19 LCNL1 CLIC3 PTGDS PAXX ELFN1 RBAKDN RBAK RBAK-RBAKDN MMD2 MIR339 MIR4655 PABIR3 MOSPD1 SMIM10 PKD1L1-AS1 FBXO10
DPP7 HECW1 EIF3B MAN1B1 CHST12 MIOS RPA3 SCIN GRIN1 CARD11 UMAD1 CDCA7L MIR504 FGF13-AS1 FGF13 BZW2 ETDB TJP2 PLAC1 LINC00629 TMEM106B RTL8A ZNF75D SMIM10L2B ARL4A
TRIM37 AIMP2 VGLL1 EIF2AK1 LOC646762 CDR1 USP42 B4GALT1 LCN15 OCM BRS3 HTATSF1 SLC29A4 PHF14 RABL6 CCDC183 CCDC183-AS1 TMEM141 DIPK1B SNHG7 LOC100128593 LCN6 SNORA17A SNORA17B LCN10
SUGT1P1 MAD1L1 TNS3 ANKRD18B MEOX2 MACC1-AS1 MACC1 PER3P1 APTX BRCA1 TSPAN13 MOB3B KLHL7 DNAJA1 RAPGEF5 ENTPD2 MAN1B1-DT LINC02908 FUT7 UAP1L1 NPDC1 ABCA2 YWHAEP7 SAPCD2 TBC1D3C
C1GALT1 SUN3 GPR146 ICA1 GPER1 CFTR HUS1 FOXD4L3 CAAP1 C7orf57 FAM74A4 ZPBP SMU1 LHX1 GLCCI1 ZNF815P BRAT1 SPMIP7 FLJ44511 PDGFA DPH7 AMZ1 MRPL41 TTYH3 MIR3186
SOSTDC1 ANKMY2 AHR ZIC3 SRD5A1P1 F9 ST7-OT3 GPR101 LINC00892 ARHGEF6 CD40LG MIR934 ST7-AS2 VAV2 GPC3 ASZ1 WNT2 CT55 SMIM10L2A INTS6L ZFAND2A UNCX LINC00632 SOX3 MIR320D2
LDOC1 SPANXD UPP1 AGR2 RNF216-IT1 TNRC18 KLHL7-DT WIPI2 NUP214 MIR4648 LFNG ARL17A MIR4740 CT45A6 ARL16 HGS BBS9 TSPAN10 AGPAT2 EGFL7 PDE6G OXLD1 MIR126 CCDC137 MIR4674
ITGB8 LOC100130849 LOC100132352 ZNG1E PKD1L1 LOC442497 FOXL3-OT1 TMEM215 DNAH11 GET4 ADAP1 SUN1 FAM20C HDAC9 GGNBP2 RNF216 DNAAF5 PRKAR1B FIGNL1 IKZF1 LRRC72 COL28A1 CXorf66 MIR505 ZNF449
THSD7A ACTB MELK SPANXC MAGEC2 MAGEC3 FSCN1 MIR589 FBXL18 NXPH1 AGR3 STK31 PNPLA7 CLTA LINC01242 LOC100131257 ACTG1 ABL1 CRPPA MIR4673 CCIN ANXA2P2 PTENP1 ST7-AS1 ST7-OT4
DKFZP434A062 GPSM1 RRAGA PMS2 SCARNA8 PRSS3 VWDE SAXO1 RIGI TOPORS TZMP1 DGKB RPS6 CAPZA2 ACER2 OR2S2 PLIN2 HAUS6 DDC-AS1 DDC HACD4 ABCA13 RECK ACO1 IQCE
SPANXB1 SHLD2 GNE NPLOC4 TARP CHLSN GNA12 SAGE1 CCDC57 QSOX2 MRPL27 EME1 GLIPR2 POM121L12 ST7 MAGEC1 STEAP1B SPAG8 FAM221B HINT2 HRCT1 SPAAR OR13J1 TMEM8B FSCN2
FAAP100 NDUFB6 CYP2W1 COX19 DENND4C MIR3147 UBAP1 RBFOX1 MIR3152 GUSBP10 ZNF479 DCAF12 ATP11C SNORD61 RBMX SLC24A2 RNF38 SPANXN4 MIR2909 AATF MSMP CIMIP2B CSNK1D RUSC2 XYLT2
ATP8B5P SNORD121A UBE2R2 FOCAD NPR2 SLC16A3 CREB3 TLN1 TPM2 CA9 GBA2 RGP1 ZNF890P PCNX3 KIF24 MCF2 COBL DKFZp434L192 PGM5P2 ZNF716 AQP7P3 SPANXN2 SLITRK4 UBE2NL ITGA3
TAF1L GRB10 MET TESK1 MIR4667 CD72 CT45A5 FANCG ATOSB VCP STOML2 PIGO SUGCT TMEM92 SEPTIN9 CT45A3 CCZ1 UBAP2 ADAMTSL1 ZNG1F FOXD4L6 SPATA31F2P CT45A2 RPRML MIR5089
WNT9B WNT3 GOSR2 NUDT2 FBXL20 LOC440896 LOC650226 CELP SPANXN3 SPANXN1 MIR890 MIR891A MIR891B MIR888 MIR892A MIR892B SLITRK2 MIR4473 MIR491 MIR4474 SIT1 DNAJB5 PHF24 SPATA31G1 UNC13B
MLLT3 CACNA1B SAMD14 SGCA H1-9P PPP1R9B COL1A1 MARS2 CCDC107 RMRP ARHGEF39 MYORG MOB4 HSPD1 HSPE1-MOB4 HSPE1 COQ10B SF3B1 PAX5 PDK2 PHKG1 SUMF2 ANKRD20A4P DMRT2 MYL4
CT45A1 SH3GL2 GALT RFTN2 MAP3K11 ENHO DNAI1 CNTFR FAM219A FMR1 FMR1-AS1 FMR1NB TTC39B LOC389705 PSIP1 SPMIP6 ZNRD2 ZNRD2-DT FAM89B CHCHD2 NUPR2 MRPL45P2 SNORA15 CCT6A NIPSNAP2
PSPH SEPTIN14 MRPS17 ZNF713 SPATA31F1 CCL21 CCL19 CCL27 IL11RA FOXD4 DMRT3 CER1 NFIB DOCK8-AS1 CCDC171 ZNG1A DCTN3 RPP25L SIGMAR1 ARID3C CNTFR-AS1 BOLL SNAPC3 PLCL1 KCNK7
EHBP1L1 TYRP1 MIR514A1 FKBP9P1 LOC642929 LINC00583 DMRT1 FREM1 CDC27 ITGB3 EFCAB13 INSL6 MIR510 HPVC1 FAM27C DMAC1 POU6F2 KIAA1143 KIF15 ZNF501 ZNF502 CNTLN LURAP1L MIR506 MIR507
MIR508 MIR509-2 MIR509-1 MIR509-3 GLIDR MPDZ CEL KCNV2 TBKBP1 MIR548I4 ZDHHC21 LTBP3 MIR101-2 RCL1 PUM3 AK3 LINC01446 VLDLR VLDLR-AS1 LINC01235 INSL4 CDC37L1 PLPP6 SPATA6L BNC2
MIR514B SLC1A1 MIR564 TMEM42 ZDHHC3 TOPAZ1 TGM4 TBX21 RBFOX3

Low copy number (377):
AGFG1, STK32B, ZBTB49, PHF7, BAP1, LGI1, LRRC49, WNT5A, ERC2-IT1, MIR3938, SFI1, CT62, DNAAF11, LRTM1, ESRG, SELENOK, ACTR8, IL17RB, RFT1, NCOA2, ADAMTSL3, DENND6A, ASB14, ARF4, APPL1,
TASOR, ARHGEF3-AS1, MUSTN1, STIMATE, STIMATE-MUSTN1, CACNA2D3-AS1, PRKCD, DCP1A, MANF, RBM15B, LINC00696, POC1A, ACY1, PARP3, PCBP4, RRP9, GPR62, RPL29, ABHD14A, ABHD14B, IQCF1, IQCF5, ABHD14A-ACY1, MIRLET7G, IQCF2,
ALAS1, TLR9, PPM1M, TWF2, IQCF4P, GRM2, IQCF6, IQCF3, RAD54L2, FFAR1, FAM107A, RPP14, ACOX2, KCTD6, PDHB, SLMAP, TRAIP, CAMKV, MON1A, MST1R, UBA7, INKA1, GMPPB, MIR5193, AMIGO3,
RNF123, CDHR4, MST1, APEH, BSN-DT, BSN, NDUFAF3, IMPDH2, MIR191, MIR425, DALRD3, WDR6, MIR4793, P4HTM, SLC25A20, IP6K2, PRKAR2A, PDE12, NEK4, SNORD69, SNORD19, SPCS1, SNORD19B, CHDH, FILIP1,
ITIH4, TMEM89, SLC26A6, CELSR3, DCAF1, SREK1IP1, SHISAL2B, DNASE1L3, FAM3D, PXK, CFAP20DC, DNAH12, IP6K1, LRIG2, SEMA3B, LSMEM2, GNAI2, NAA80, HYAL3, IFRD2, RBM5, RBM5-AS1, LYAR, TMEM128, OTOP1,
MSX1, MIR4787, HEMK1, C3orf18, CISH, NSG1, QARS, ARIH2OS, ARIH2, HESX1, GLT8D1, GNL3, BAIAP2, ITIH1, UQCC5, NT5DC2, SEMA3G, TNNC1, NISCH, STAB1, TKT, OXR1, RGS7BP, DUSP7, MIR135A1,
GLYCTK, TEX264, RAB31, PKIB, LINC01587, ABHD6, ANGPTL5, CEP126, CFAP300, IHO1, GPX1, CIMIP7, DAG1, AMT, TCTA, NICN1, RASSF1, CYB561D2, NPRL2, TUSC2, HYAL2, TMEM115, ZMYND10, SLC38A3, SEMA3F,
GNAT1, CYTL1, STX18, MAPKAPK3, CCDC71, KLHDC8B, LAMB2, USP19, LAMB2P1, AASDHPPT, MSANTD4, LOC643923, ALKBH8, CASP12, CASP4, QRICH1, SPATA12, POGLUT3, ACAT1, SLN, SLC35F2, DDX10, WDR82, LINC00900, C3orf62,
MIR4271, LOC100132078, MIR4491, C11orf87, MIR3920, DDI1, TMEM123, MMP8, MMP1, MMP3, MMP10, MMP27, WTAPP1, MMP20, ARHGAP42, RBM6, HYAL1, CASP1, ELMOD1, CARD16, KBTBD3, CARD17P, CARD18, TMPRSS5, MIR4301,
NCAM1-AS1, ANKK1, CLDN25, NCKIPSD, NXPE2, IL17RD, ADAM28, ITIH3, NPAT, ATM, CUL5, C11orf65, ZW10, DNAH1, HOATZ, MIR34B, LAYN, MIR34C, CASP5, MMP12, USP4, RDX, ARHGAP20, POU2AF1, FDX1,
NKAPD1, PIH1D2, TEX12, CRYAB, IL18, FDXACB1, DLAT, C11orf52, DIXDC1, HSPB2, HSPB2-C11orf52, ALG9, PPP2R1B, POU2AF2, COLCA1, BIRC2, BIRC3, MIR4693, FLNB, FAM86EP, EYA1, CACNA2D2, LOC643733, YAP1, TTC12,
HTR3A, USP28, PSG1, HTR3B, REXO2, NXPE4, PBRM1, PLET1, CCDC66, BCO2, TIMM8B, SDHD, BTG4, MMP13, DCUN1D5, POU2AF3, ZC3H12C, CFAP68, PTS, SIK2, MMP7, PLCB1, PSG11, CDKAL1, DMBT1,
CADM1, PSG7, PSG6, GRIA4, PSG10P, NNMT, ARHGAP8, NXPE1, RAB39A, ADAMTS6, EXPH5, DOCK3, RHOA, LOC100289650, RBM7, C11orf71, BLOC1S5-TXNDC5, EVC2, AXDND1, STX18-AS1, ZBTB16, CWC27, DRD2, PDPR, GUCY1A2,
NCAM1, FARS2, LOC283922, CCSER1, PDGFD, ARHGEF3, CAMK1D, ZNF705A, THSD4, SPOCK3, LOC649352, TRPC6, PGR, LOC100506085, WWOX, DYNC2H1, TPH2, QRFPR, ARSB, DDT, TTTY22, CLEC18B, ANKRD36, DDTL, ADAM12,
MECOM, ZXDB, GSTT2B, ADARB2, CACNA1D, ZXDA, ERC2, MIR23C, MAP7D2, RPS6KA3, SCARNA9L, EIF1AX, PDHA1, SPIN2A, CACNA2D3, MYLK2, TPX2, PHKA2-AS1, PHKA2, CBLL2, SMPX, YY2, MBTPS2, PHEX-AS1, KLHL34,
CNKSR2, LOC729609

Gene list: NUGC4
A immortal human stomach-derived cell line cell that has the characteristics: Human cell line derived from signet ring cell carcinoma of stomach. TKG0449 (Deposited from Tohoku Univ.). (Cell Line Ontology, CLO_0050789)
